Organism: Homo sapiens
Source: TFLink, small-scale evidence

Targets (1):
- IL3 (interleukin 3): inferred by curator [TRRUST]; PMID 15735013, 29087512

Transcription factor: RUNX1T1 (RUNX1 partner transcriptional co-repressor 1)
